Organism: Rattus norvegicus
Source: PathWhiz, Enrichment Map gene sets
Note: members projected from human orthologs

Genes (6):
- Ace (angiotensin I converting enzyme)
- Agt (angiotensinogen)
- Agtr1a (angiotensin II receptor, type 1a)
- Gnaq (G protein subunit alpha q)
- Gnb1 (G protein subunit beta 1)
- Ren (renin)

Pathway: Telmisartan Action Pathway
Identifier: PW000284
